Transcription factor: SPL9 (AT2G42200)
Organism: Arabidopsis thaliana
Source: AGRIS AtRegNet (part 4 of 5)

DAP-seq targets, PMID 27203113, continued:
WRKY14, AT4G14145, AT4G00880, AT3G11250, SWI3B, G-TMT, AT2G34060, SAD1, SDIR1, AT2G40720, HIRA, MGT5, BGAL15, AT1G62190, AT3G45577, AT3G11460, AT1G44000, ZIP7, AT2G38820, LAP3, AT1G12530, AT5G06930, AT2G19930, PERK15, AT3G45260,
ARI11, AT4G00090, AT5G28627, JAZ3, UVI4, EMB2744, HAB1, MYB77, UGE1, AT1G21000, AT1G44835, AGL82, AT2G45540, AT2G27520, HDA14, AT5G18190, AT5G24210, PFD5, CASP1, AT3G06665, CKA3, ELF9, ACR7, MFDX2, AT5G64250,
INO, AT3G48510, AT4G37250, AT3G30170, AT4G22065, BSK7, CTF18, AT5G31536, AT2G16270, AT3G27270, ABCB13, AT5G11240, AT3G52440, AT5G27020, AT3G04330, ATG3, AT1G44830, AT2G10260, KCS3, AT3G47330, AT3G27540, UBC16, TBP2, AT1G79190, NAC100,
AT5G59000, AT5G20190, AFP2, scpl4, AT1G75770, CYTC6A, VFB3, XTH6, LOJ, CINV1, PKP-BETA1, AT5G40900, AT3G57620, ATSDI1, PDE327, AT4G30872, AT1G12130, AT3G15935, NUDT3, RABA2c, AT2G19320, IQD11, PLL3, PMAT1, GAPC1,
AT2G01840, NADK2, AT1G74010, BZIP34, XTH31, AT5G20940, AT1G65940, GLR2.1, GEX2, AT4G16380, AT2G07215, AT1G31730, AT1G49100, RSW10, AT3G23460, SCL21, AT1G15680, AT4G33130, AT1G75394, AT5G11760, WRKY67, IDL5, EYA, PME61, AT3G55020,
AT3G51470, AT3G26260, AT5G15120, AT4G16230, AT5G05020, AT1G75580, SQP2, CYP96A8, 5PTase12, AT3G26742, OPT9, AT4G27875, AT1G79120, AT1G28410, SMC3, AT3G15420, AT2G35220, PFD6, ENODL18, GAI, AT5G04210, AT4G29570, AT1G14910, BT4, AT1G49180,
AT5G51970, GID1B, AT5G03495, AT4G18650, AT2G22270, IQD7, AT1G25300, AT2G27080, AT1G69543, SIGF, EDA34, AT3G62190, AT1G25460, UBP11, MIR169d, AT4G20800, AT2G25740, ABCG28, FUT13, LCR12, AT1G58320, TPR9, PRA1.G1, MIR858a, GT13,
AT1G04380, CDKD1;3, IAA14, LAC1, RALFL34, AT1G48890, LGT9, AT3G29786, AT5G05240, EFR, AT1G11660, 5PTase14, IM, AT2G47485, AT2G14520, AT5G10960, AT3G42900, AT1G30320, AT4G03650, LBD29, AK3, RGP4, AT2G10230, SPL9, AT3G45180,
AT1G18460, MIR161, AT4G20150, AT2G28960, AT3G03060, AT4G01515, FDH, WPP3, AT3G29255, AT3G48200, GC1, ACT9, CPA, AT1G64470, CLC-A, AT5G04347, APPR6, AT3G06640, AT3G09360, AT5G37920, AT2G34990, AT1G64628, BON3, AT5G24165, AT3G11385,
AT5G61040, AT1G48530, AT3G42810, AT3G49340, AT2G18670, AT5G26060, PEX11B, AT3G54150, AT4G03965, AT5G46680, MIR397b, SHOT1, GRV2, AT4G36370, AT5G45670, LSH3, AT5G66790, AT1G70380, AT2G37030, AT3G29660, AT1G71200, LRL1, PAP10, AT1G27060, CYCP4;1,
AT2G25720, AT3G55350, AT3G03272, IQD26, WOX4, AT5G38170, AT3G12012, AT4G25580, EDA25, DCL2, CHR11, AT3G58860, AT4G06521, AT4G35030, GASA1, AT5G33254, AT3G58450, AT1G34480, AT1G14220, KCS11, AT2G38420, AT5G13350, CRK6, AT4G13070, AT5G24220,
AT4G12290, NF-YA3, BRL3, RGXT3, OPT2, NF-YA7, EID1, AT1G26790, AT2G40440, AT4G27560, AT5G08720, AT2G46140, ASG7, IPT2, AT5G01445, BET9, ACA2, MYB3R-5, AT3G52170, AT1G50040, AT3G59830, NLP7, AT2G22180, AT2G12770, AT2G16630,
AT3G29034, AT1G19480, AT2G01640, JAL34, AT3G16180, AT5G64552, AT1G52140, AT5G41120, AT2G15042, NUDT6, FH8, AT5G28145, AT5G24155, XPO1A, RBOHA, AT5G17460, AT5G19570, AT3G57110, AT4G07950, AT4G31805, AT4G40000, AT5G37442, CPK32, AT4G19110, GR1,
CXIP2, AT4G36170, AT5G44575, AT5G35570, AT3G42850, AT5G43040, AT4G08310, MSL3, AT5G57230, AT3G42924, FZL, PRL1, ZFHD1, OASA2, AT1G66210, AT1G68240, AT1G35220, AT3G51057, AT1G23000, SBT5.4, AT1G29090, AT3G49142, AT1G20030, AT3G31990, AT3G42460,
BRL2, AT1G75640, SVR3, AT5G06520, AT1G77800, ATA1, AT3G58140, GME, AT1G28250, AT3G06145, PP7, AT5G14602, AT5G06755, AT1G76970, AT4G06537, AT4G38340, PUM12, MIF2, AT3G22270, AT1G22767, AT1G29140, CTEXP, AT3G23350, AT5G49390, AT5G45220,
ARL2, LSH9, FAB1A, TOC159, AT1G75420, AT5G55856, AT1G20135, CYCT1;3, XTH17, AT3G13660, AT2G39610, AT1G26090, GATA17, SPPL4, MRD1, AT2G10030, SPH1, AT1G62290, NAC014, AT5G28464, AT5G34854, SBP3, AIF1, AT1G43785, AT2G15020,
OLEO3, AT5G42655, ML4, IQD22, AT5G08305, AT5G13780, AT4G13680, OFP12, AT2G26695, AT3G23540, AT2G20550, MIR164b, AT1G15530, AT3G24750, AT1G33170, TPP, NRAMP3, AT2G38410, ML5, AT3G21295, RE2, AT1G42960, LYM3, AT5G34810, NCED5,
GSTF2, WRKY10, emb1427, AT5G49860, NdhM, AT5G34770, LUP5, AT5G37200, AT4G31351, ASPGB1, ACT2, CUC2, AT1G01305, EMB2766, AT2G31625, AT4G08550, AT1G52790, HWS, NTMC2T5.1, AT2G16460, HOT5, SPL14, AUD1, AT5G24735, AT2G15765,
AT5G40275, BSK4, TES, AT2G01260, AT1G01920, P58IPK, AT1G26240, ACT11, AT1G56710, AT1G54850, MEE55, AT1G04778, AT5G66607, AT3G42630, AT1G26773, AT4G16580, AT3G55677, AT5G02025, AT5G01940, AT2G10735, CYP94C1, LOG3, SEC5B, EIF3A, AT5G57126,
AT3G29270, LHY, PKR2, SOT18, MIPS1, AT5G17760, TLP-3, TAS3b, AT5G15010, AT1G63280, GH9A4, AT5G58375, AT4G38560, AT3G53270, AT3G45851, TTL4, AT5G03837, AT4G07970, AT1G75590, MGDC, UNG, ATOEP16-4, AT5G65170, AT3G49925, AT2G43550,
MUB6, NAC13, AT3G45390, AT4G35940, RGF3, AT3G53840, AT2G05800, AT5G04780, PTAC16, AT2G46995, AT3G26590, CHX21, AT1G24350, AT4G02900, GIS, GulLO6, BES1, AT5G61050, AT4G29750, AT3G12860, AT2G28315, MIR169n, AT1G33810, AT3G43470, ABCG21,
AT3G01516, AT5G28056, CRF3, AT5G53070, GR-RBP1, AT5G65925, PMI2, HVT1, AT2G38790, AT5G60190, AT3G18670, AGC1.5, AT4G11040, AT2G26030, AT3G23060, RGA1, SHB1, AT2G18340, PDIL1-3, AT4G15160, AT5G35073, MLO12, BAT5, AT1G17510, AT1G12672,
HSFA7A, GBF3, AT1G26380, AT5G48175, PSAD-2, AT1G55340, AT5G39940, AT4G04150, ACC1, SRS4, AT2G45910, 5PTASE13, VFB2, AT1G70110, AT2G35765, AT3G51950, AT3G31980, AT1G16790, AT2G17610, AT3G42700, AT5G50915, AT1G36230, SULTR3;4, AT1G05510, AT3G45220,
AT2G21385, AT5G56975, AT3G44605, AT1G17390, EXPB6, RABE1e, RH39, AT3G42798, RCAR1, AGP9, PTAC6, AHL20, DOX1, AT5G52780, WAKL2, ATS9, MPK12, RALFL30, PGY1, RD26, UBQ4, AT4G21970, AT5G56120, AT3G06170, AT1G30730,
AT3G47160, AT1G76170, PP2-A11, RAP2.7, AT2G21020, AT4G10865, ARI10, HVA22G, MSL2, AT5G52700, RBP47B, AT1G20600, AT3G07340, MPPalpha, GA2OX2, AtIPCS2, SIAR1, AT3G42230, AT5G20080, AT1G18280, AT1G29680, AT5G24318, AT1G63205, REV3, AT2G45840,
SCC3, MGP, WRKY70, AT2G06240, DL1B, GLR2.8, CESA2, AT4G16060, TH9, AT3G11160, AT1G26370, AT3G14060, MEE26, POK1, AT2G39950, HDG1, LRX3, AT5G23850, ERF15, SMAP1, SADHU3-2, AT1G62660, AT1G36890, GT2, DI21,
AT4G13650, AT3G10185, AT2G31218, NIP6;1, AT2G25120, AT3G10950, AT4G13620, AT4G09640, CSLE1, AT3G26540, AT2G13990, AT3G28780, AT2G13272, YAB2, AT3G61900, NdhT, AT1G66810, CYP76G1, AT3G46650, AT1G62480, SMO2-1, RPL24A, PUP17, AT1G51720, scpl36,
TBL6, AT1G27900, XK-2, AT1G67750, FTSZ2-2, AT3G23600, MYB98, UGT85A1, AT5G40316, AT2G07640, AT4G29103, ANL2, AT1G03890, AT1G23960, AT1G63420, AT5G54880, AT3G47250, AT1G56470, AT2G34810, CPK14, AT2G30700, AT3G26700, AT3G28900, TTN1, AT3G24508,
AT2G23970, PDIL1-4, AT3G22730, AT4G37900, AT2G25280, ABCA3, AT1G55700, CNGC18, AT5G42053, AT1G74120, AT1G72510, AT1G49450, ACA7, AT1G21330, AT4G33820, AT2G40620, AT5G35965, AT1G77670, AT1G62370, AT2G32320, UBP12, AT4G27020, AT5G32975, ERD3, AT5G64230,
PEX11A, AT5G03450, MOS7, ANNAT1, CLE42, AT1G36622, OTLD1, AT3G08570, TRM15, AT1G17350, RPP4, EIF2 GAMMA, FWA, TLP2, AT5G56240, AT1G68470, AT5G22760, PGPS2, AT1G31720, AT1G42530, IQD18, AT5G59945, BCAT-2, AT5G13410, WAKL7,
AT5G59190, NAC102, AT1G07470, AT5G22090, AT5G05100, AT2G38330, ERF11, VPS45, AT3G07460, AT3G44970, AT5G53260, AT5G24390, AT5G37900, AT2G23149, CKX5, ABCI12, sks16, AT1G21550, FZF, LAP6, AT2G05820, PG1, AT3G15240, AT1G51035, AT4G13360,
AT4G24700, YAB5, AT1G16560, AT3G18952, AT4G35910, CAT6, AT1G49220, AT1G54220, AT3G46904, AT2G06260, AT1G71430, AT5G13500, AT3G09540, AT3G48980, HDG11, AT2G14700, PFK2, AT2G07550, AT4G24175, AT1G69650, AT4G06572, AT3G62285, COL5, SUVH1, AT1G26730,
AT4G28460, PG2, TCP12, AT5G28780, AT2G19980, STT3B, BLH4, AT5G61997, SETH6, Hsp70b, AT1G26180, AT3G09375, AT2G36720, AT1G65020, AT5G48775, ARP1, MVD1, AT1G72870, AT1G56242, SMB, EMS1, ANNAT3, MLP329, AAE18, TMT2,
AT4G26980, DOF1, AT5G33280, AT5G38090, AST91, AT3G55410, AT4G34750, AT2G41780, CAB1, GA20OX2, AT4G00750, AT4G27680, AT3G14120, FRA8, AT5G62460, AT2G07170, ANK, AT5G63190, AT3G62529, WRKY45, AT4G21260, MYB86, AT5G56370, CYP71B35, AT2G14289,
SYN2, GLY2, AT2G38180, UP6, AT5G57700, RGF1, AT5G62760, AT5G47460, CRY3, POL, AT2G21110, AT5G35680, AT4G10510, AT1G61150, AT5G26190, AT5G08320, EMB3127, AT5G27980, AT2G27320, AT2G40430, WRKY24, HB34, AT1G78460, ARI6, SKIP16,
PUM2, AT1G47610, PUM10, GATL10, PPDK, AT2G21840, AT5G62560, BRK1, AT5G13030, AT1G38710, PDE340, AT5G04860, SEC6, AT1G01640, AT1G02320, DIN2, CARAB-AK-LYS, AT1G11410, AT3G17920, MYB40, AT2G07505, AT1G68390, ATLP-1, MAP3KA, ATS1,
AT3G60680, AT2G38090, AIB, AT4G21745, AT1G78730, AT5G57840, AT3G22022, NUFIP, MIR864, HAM1, AT4G17390, AT1G04850, AT3G56408, AT2G01400, AT5G39970, AT1G77370, VAMP711, AT3G61670, AT2G16730, DPA, AT5G61680, AT1G67880, AT3G24670, AT4G33945, AT3G24020,
MIR169i, MIR156g, AT4G26920, AT2G23171, LAX1, AT2G10340, BET10, TTA2, AT1G07400, AT1G33350, AT4G36925, AT5G03285, AT5G18490, AT3G29170, PAT2, AT4G39960, AT1G13145, AT1G03457, AT1G24040, AT3G50040, AT1G72250, AT3G46384, AT5G19370, CTF7, MLP31,
AT2G28490, AT3G57720, TCP4, CYP706A7, MES1, AT5G35602, AT5G53050, AT5G43460, EMB506, AT1G54385, AT2G24310, PMSR4, XIJ, SGR2, AT3G46310, AT3G57460, AT1G29360, LACS2, AT2G06540, AT3G60730, AT5G25570, AT3G10990, GR, AT1G52942, AT2G47310,
AT3G03230, AT1G78910, AT5G15680, AT2G14000, AT2G24960, AT5G44690, AT3G30867, AT5G28463, NADP-ME4, CID10, AT4G36010, AT1G31550, ERD15, AT5G45230, AT2G06950, emb1579, MLH1, AT3G61370, bHLH34, PERK13, HERK1, AT5G67350, AT3G03920, MYB48, AT1G75050,
AT1G07985, LTA2, AT1G67720, AT1G36250, VHP2;2, AT2G03350, AT1G51000, AT4G13400, AT1G10640, AT5G17100, AT1G72060, AT4G08690, AT1G53550, AT3G47150, EMB1135, AT5G22100, AT1G54430, BZIP27, AT5G47020, AT5G42700, AT5G01595, AT1G70518, CYP706A6, AT5G19390, AT3G49601,
AT4G10910, AT1G13230, AT5G08570, AT5G28642, AT5G43960, AFO, AT4G06660, MCC1, BIK1, AT5G39230, AT5G51140, AT1G10750, GCT, AT4G10430, CRA1, APO4, AT1G22470, MPK16, MYR2, AT1G13340, HSP70, AT2G17723, AT5G07770, GRP16, ROPGEF7,
APG12B, AT1G61160, KMS1, AT5G40800, AT2G23390, GBF6, AT3G50376, CSK, AT3G03400, AT1G63130, CAT7, WRKY57, AT1G07025, WRKY41, AT4G04630, AT1G73920, AT1G74088, AT3G21985, TOP3A, ICK6, GP ALPHA 1, AT3G46050, AT1G06090, RABE1b, AT1G04030,
AT4G08032, RD19, CAL, CNGC7, AT4G33985, ECT7, ECT8, AT4G22630, AT5G56480, UPB1, MSRB7, AT2G40260, CCD7, AT2G37290, AT3G15250, AT4G08670, PPAN, CPSRP54, AT3G59980, RECQL2, AT5G53340, AT3G27835, AT4G04520, AT1G35995, AT1G76780,
AT5G22020, ArRABA1h, AT5G06265, AT4G26940, MIPS2, ARAD1, AT2G20010, GDI2, AT2G05320, AT3G46930, EXPA14, ENT7, ATERDJ3B, RPB5C, LAS, VTE5, AT3G09970, AT1G31250, AT2G48160, AT1G17340, AT1G47578, AT1G43010, HSFB4, SOBIR1, AFH1,
MYB14, AT2G03780, AT3G15534, AT1G13130, AT3G04660, AT5G42110, RR3, CER10, AT1G11370, ATMS1, AT3G17050, ESM1, PRP3, AT4G24060, AT3G44267, AT4G24480, AT3G43528, RECA2, AT3G25815, RLP2, PRXR1, AT4G31470, AT3G57030, GDU5, AT4G21170,
AT5G28830, SPPA, DFB, AT4G15955, AT3G30300, AT4G08599, PAP12, AT5G41130, AT1G06830, AT3G60210, AT2G42640, AT2G28970, AT1G23710, AT5G42620, AT2G31345, AT5G37170, EMB1241, AT5G26180, LBD33, AT5G26350, PUP2, AT1G50880, AT1G78070, AT1G58230, NIA1,
AT4G14251, RR1, MIR165a, ZF2, MLP168, CEV1, AT2G16610, AT4G05500, AT5G14140, AT2G25737, sks11, AT3G03580, G3Pp4, AT5G57120, AT5G56770, RAX2, RPE, LUL3, AT2G21550, SDR2, AT1G55930, FXG1, AT5G01225, AT5G28090, PCL1,
AT4G23080, AT5G25410, AT1G11780, TMKL1, DPB, DDB1A, ERO2, AT2G43865, ERF10, AT4G27270, AT1G11880, HDG3, AT4G06525, UF3GT, AT5G20170, FER, AT1G43260, CSLD4, AT4G05140, NST1, AT5G08010, SUS4, ARP7, AT2G11210, AT1G27385,
XIP1, AT5G50030, AT1G79529, GAUT2, AT2G23330, AT5G21960, AT1G28740, AT2G19540, AT1G78250, AT5G45440, AT5G54661, AT1G02813, AT5G37000, ERF-1, ABCB3, AT5G17600, AT1G73850, ARFA1B, AT5G65600, AT5G03610, AT3G54360, EMB1691, LDA, bHLH39, AT5G50860,
AT1G74205, ALG12, FRU, CYP96A9, G2484-1, AT4G04545, GH9B8, GAE6, SYP21, AT3G20890, CPK6, AT5G18600, HON4, AT4G17765, AT2G25355, AT5G22970, AT1G56640, AT5G20860, AT1G76270, AT2G38520, AT3G06280, AT5G51780, U6acat, BZIP9, AT1G19390,
AT1G62850, AT4G20115, AT5G19221, AT2G33850, AT2G35580, HD1, AT3G27050, FBS3, AT4G39040, AT4G26650, AT3G45430, AT1G06590, NAP57, CYCA3;1, AT3G48240, SUB, CER3, AT4G35270, AT1G23510, HSFA6A, AT5G37470, AT1G20990, AT1G73810, 4CL3, AT2G47280,
AT2G05610, ACS8, AT2G41450, AGO4, AT1G58420, AT3G32980, AT1G43610, AT2G17300, AT2G40860, ABCG8, smB, EIP9, PHI-1, AT4G02940, AT1G23580, AT2G34360, AT3G59230, AT2G11320, WRKY33, AT3G13594, AT5G11850, MKK10, AT2G36295, IPT5, MIR771,
AT5G19750, AT3G23850, AT5G05820, AT1G10657, AT4G08657, CDKB2;2, AT4G04960, BAG4, IIL1, AT3G62580, CPSF160, UVR8, AT1G02681, RLP29, SMU2, UMAMIT38, AT3G20300, AT3G57980, AT2G06025, LOX4, AT1G70630, AT1G68935, AT3G30859, MES9, AT5G52890,
NAC012, BGAL2, SPL8, AT5G05990, AO4, MYB4R1, AT1G58248, PK3, SULTR3;2, AT3G56210, AT5G63740, AT4G07932, AT3G15810, SPT1, AT5G39470, AT1G50760, AT4G22320, AT1G10417, AT1G70640, AT3G58795, AT5G05090, ZFN2, AT1G66820, AT4G30570, AT5G44760,
AT2G35945, GSTU20, ACD6, EDA36, AT5G06560, PBRP, PAM1, UBC22, AT5G53140, AT1G24657, WRKY46, AT1G29060, AT1G43895, CYP710A1, AT1G62420, ACT1, MGP4, AT4G23590, AT3G42550, AT5G27490, AT1G26190, AT3G29779, MCM5, MIR391, AT1G27490,
IAA7, ETO1, AT1G02305, AT5G58680, AT2G30160, YSL3, AT5G09560, AT5G45280, AT1G25400, CSI1, HOG1, AT4G11610, AT5G12980, PLL2, COPT3, LCR84, AT1G45160, AT3G18957, AT1G12930, WIH2, NGA3, CCT, AT1G33480, NIG, AT5G28960,
DREB2B, TS1, HAI1, AT3G25680, AT2G26240, AT-HSFB2B, MEE5, AT3G62860, CYP707A3, VAR2, SON1, AT1G12660, UCH2, ICL, AT1G03720, AT5G03600, AT3G23650, AT5G64220, AT3G07400, XTH8, AT2G37140, AT1G33680, AT2G42955, AT1G66510, TRM34,
AT4G08760, PP2CG1, AT3G10890, SERAT1;1, AT1G21520, AT1G64065, PGP10, AT2G36053, GYRB3, PUP8, AT3G21710, AT1G71420, AT1G35880, AT5G49120, AT2G33370, AT5G42120, AT5G25300, AT2G11430, AT1G03350, AT5G57970, GTA2, UVH3, EDA5, AT1G13609, AT3G62110,
AT3G07150, AT2G02260, AT3G11964, AT5G45990, AT2G12408, AT2G31700, AT3G21680, MRL1, AT5G19170, AT4G08430, CAB3, AT5G39095, GLIP7, AT5G35413, LIP1, AT4G14280, AT3G11825, J3, AT3G14960, AT1G05020, AT3G03320, AT1G23790, CCP1, PAP23, GH9B9,
AT5G39880, AT1G09026, SPX1, AT4G19080, AT4G26055, AT1G16180, AT5G37485, UMAMIT1, AT5G37950, PTB1, AT3G57310, AT4G06522, NHX6, GGP1, AT1G63295, AT5G17233, AT3G06125, AT1G31355, AT3G56610, AT2G15440, TPS11, AT1G61900, AT5G24915, AT3G15920, AT1G36990,
CID9, SOS4, GATA11, AT4G02210, CPISCA, PSAN, AT1G55205, AT3G17710, DEG8, MIOX5, AT3G04050, POK2, AT3G50560, AT2G33690, AT2G41610, AT3G46220, AT4G37230, AT1G35870, AT5G54000, emb2411, AT2G18780, DER1, AT2G22520, AT5G67040, AT5G35280,
AT5G38350, AT4G08960, AT5G09570, ACR10, AT2G41360, AT4G15700, AT1G43245, AT5G27240, AT1G56500, AT4G04775, MIR160a, MP, AT1G40104, AT4G35670, AT2G44700, AT3G14075, AT5G65900, AT1G01440, AT1G01500, AAP6, CLT2, AT1G47915, AT4G37710, GLTP3, AT1G10400,
BBC1, AT5G32600, AT1G09280, AT2G10810, CBL1, AT1G52630, AT1G05860, TAFII59, AT5G23540, AT1G67148, BXL1, AT1G64650, AT2G35820, CHR42, AT4G15930, AT4G07470, AT5G42150, AT4G10030, UBQ1, AT5G50150, SOBER1, AT4G35500, FUC95A, AT3G52100, STM,
AT2G07300, DHDPS2, AT1G21475, ERCC1, AT4G02220, AT5G42200, AT1G05710, AT1G58020, AT4G19880, AT3G30831, ZIP11, AT1G76405, MYC4, AT4G20430, LNG2, AT1G69480, MYB43, AT5G25045, AT1G20950, ABIL4, AT3G29830, AT3G08870, AT1G28850, AT4G32970, AT2G48090,
AT5G46040, AT5G44820, CNGC17, AT1G33612, PIP2A, AT1G36915, Phox4, CYP86A4, AT1G73210, AT5G49465, GAPCP-2, ALDH2B7, PP2A-3, AT1G54950, AT1G68820, AT2G43610, RecQl3, HSP17.6II, AT3G57420, AT3G29773, AT3G44830, NUDT10, AT5G01365, AT4G16030, VPS28-1,
AT4G35987, AT3G42430, ATCHX13, AT2G07687, PFD3, AT1G34570, TLL1, AT1G54500, AT2G48030, AT3G13340, ZIP4, SUA, AT4G32670, PGSIP6, GolS1, LAP2, AT5G13240, AT2G34670, AT4G31520, AT3G51980, AT5G55610, ARFA1F, AT3G16350, FMO GS-OX2, DWF5,
AT2G01080, AT1G33700, SHR, CNGC8, ARF20, ELI3-1, AT5G28667, AT3G43830, UBC19, AT3G20010, AT3G60660, CYP705A24, AT2G01900, ATVPS33, RHA1, AT4G05150, AT4G23540, AT1G27752, RCI3, PIP5K6, UMAMIT36, WRKY65, LLG1, DRD1, GSL10,
RKD3, AT5G66530, AT3G44428, AT4G15940, AT1G43886, AT4G37190, AT2G09970, CCS52A2, WNK10, TOC132, WRKY17, AT4G20300, AT5G42203, AT5G51570, IMK2, AT3G15710, CalS7, AT2G19790, AT2G43780, RABG3A, AT1G25240, LCR36, PIF7, AT5G09710, AT5G18790,
AT2G38000, AT1G61370, AT5G07850, AT3G22410, AT1G14590, HYD1, LBD13, SCY1, AT5G54460, AT5G26345, AT2G36200, AGD5, BIR6, UNE11, AT5G25340, AT4G11745, WRKY66, AT2G43230, AT3G44960, MYB68, AT2G12945, AT1G48745, ZCF125, AT5G06700, PAP7,
AT2G30050, WR3, AT3G21050, EULS3, CHX26, AT4G15520, CPFTSY, AT3G46500, AT3G61310, AGL67, LECRKA4.2, AT4G31980, AT3G57680, AT1G61667, AT2G27870, NERD, AT4G35820, EXL7, SUS2, AT5G06670, AT5G23380, AT5G22990, AT1G77122, AT4G17700, AOX1D,
AT3G21910, RGF7, AT5G45580, OEP6, AT1G07870, AT2G47970, KUP3, RLP32, AT3G49220, AT5G50410, AT1G05550, AT5G09513, AT5G37340, UGT85A7, HYR1, AT2G02170, MEE34, NEK6, ILL3, AT5G59790, AT3G48860, AT2G45670, AT2G18010, AT2G13840, SPL,
AT1G19115, AT5G55780, AT2G24791, BOR4, AT3G45530, VPS22, Nek7, AT1G58220, AT1G26690, AT5G47930, GT72B1, MIR394b, AT1G16510, AT5G45210, ACR6, AT1G32740, AT3G12390, ATERDJ2B, AT2G34210, AT4G15061, AT3G27220, KAT3, AT3G13250, AT1G02630, VAB3,
AT3G50030, AT2G44830, AT4G09987, AT1G72130, AT3G49051, AT3G19030, AT1G01800, AATP1, BGLU47, LHB1B2, GMD1, IRT3, AT4G22960, AT1G71700, AT4G15053, AT1G45150, AT3G49350, AT5G60130, AT1G15840, AT1G29730, AT4G30240, AT3G56580, AT4G32920, CYP79A3P, AT5G36990,
CYP96A2, AT2G22650, AT1G48980, PDE312, BETAG4, AT1G35430, TOE3, AT5G65980, BPC3, ORP4C, AT1G49520, AT5G41109, AT4G15680, AT1G61420, DGL1, AT1G04590, TBL15, AT3G45638, UMAMIT24, AT5G60570, AT5G19257, SDG38, AT5G22390, VPS60.1, AT3G53040,
LUT1, AT2G02550, AT1G78740, PSKR1, Cand8, AT1G30240, LNG1, AT4G08867, MYB96, AT5G40450, PMEPCRF, AT1G30170, XPL1, AT1G09421, AT3G46570, AT2G15760, RSH3, LCR68, NUDT9, SPT, AT5G12190, ATP-PRT2, AT1G09920, AT1G72210, AT1G63570,
MKK3, AT4G12432, AT4G39140, AT3G42791, AT3G07870, PSBP-2, AT3G60470, AT2G27385, AT2G11330, AT3G01590, D27, AT4G07408, AT2G06570, AT2G13623, AT3G18840, AT1G12000, ST4C, LCD1, AT2G27130, PLA-I{beta]2, AT1G53801, AT5G64855, AT5G38050, AT5G01760, AT4G21902,
RAN1, AT2G23840, AT5G04390, NADK3, AT5G40270, CYP71B12, AT3G09470, ACD1-LIKE, PIRL5, AT3G59415, AT1G28690, AT4G20770, GH3.4, AT3G20640, RABA1d, AT1G57775, EXP3, AGP15, ILR3, MES6, AT5G38200, AT5G56420, AT3G05602, AT5G12270, AT5G42210,
AT3G20720, AT2G35850, AT5G67220, AT3G48790, AT4G23580, AT5G20770, AT3G33215, AT2G19200, AT2G41830, HT1, AT5G02230, AT3G33572, ATI1, AT5G33428, AT1G72780, MYB79, PTAC2, AT4G15730, PAI2, EXPB3, COP1, CDC20.4, AT5G22050, AT5G40510, AT1G68270,
AT2G25360, AT1G19650, AT4G12060, AT4G28564, AT1G69630, AT4G33760, AT4G17660, AT2G16940, FRK1, AT1G36200, GPP1, AT3G30716, EMB2775, AT2G40390, AT3G13610, AT3G47120, AT3G19480, AT1G11230, UGT71C4, BGLU28, AT1G14570, AT1G76220, AT4G32560, RECQSIM, RIC4,
AT3G61810, MIR167d, SDR4, AT1G55040, AT1G48100, AT2G05030, AT1G06790, AT4G00124, AT1G18910, AT4G19770, CYP710A2, AT2G19210, AT1G64100, AT2G27830, PUP5, AT1G55410, MBD1, PHT4;3, AT3G29036, AT1G43860, AT2G35733, MIR399a, AT5G05400, IP5PII, CYP71B5,
AT1G17600, AT1G80325, AT5G63905, AT3G18215, AT3G55430, AT2G06170, AT1G21150, AT1G30430, AT1G52530, AT1G08125, AT2G40780, AT3G05860, AT5G46600, AT5G55970, AT1G28310, AT1G52565, E12A11, EXPA12, AT5G16285, STP6, AT4G03580, AT4G25870, AT3G17830, MEE22, AT2G03240,
ATLIG4, AT1G16905, AT4G39756, AT1G61780, CHX23, AT1G50280, G3Pp1, APR2, AtSec20, AT2G32520, AT3G29120, AT5G17010, TT2, AT1G48070, AT3G61690, AT1G42600, ABCB25, ASL5, FAP2, AT3G22440, AT4G24340, AT1G74450, XTH28, ECA1, AT2G36040,
REP, ERF1-1, AT2G22610, IAA29, AT3G18060, AT5G62130, GulLO1, DGR1, YAK1, ADF5, ABCG35, AT3G43240, AT1G67510, SWEET10, AT5G01280, AT3G05560, AT2G21100, AT3G07270, PUB25, AT4G28330, RSL1, AT4G08967, AT2G38390, AT3G15280, AT3G50280,
AT2G25890, AT3G07570, AT1G72730, AT2G23067, HCEF1, AT2G39390, AT5G08110, AT3G18680, AT5G53410, AT1G26950, AT4G37235, PRORP2, IAA18, AT3G61160, AT3G42433, AT2G41231, AT1G69790, AT3G60490, RPK1, AT2G18890, AT2G06296, AT5G38380, AT5G46000, AT3G14395, AT5G16030,
UMAMIT20, AT1G23390, AT1G74820, AT2G17036, CRK, AT1G80510, AT5G02060, AT5G40590, ERD5, AT5G08670, AT5G45605, AT2G11460, PRP39-2, UPL6, AT5G03350, MPK18, DCL3, AT3G07660, AT1G23890, AT2G39590, AT4G22754, AT4G26130, AT1G57530, RLP5, FAS4,
AT1G72960, AT3G19300, HCF243, AT1G56612, AT2G21920, GA2, AT5G19090, AT2G28390, UBC18, RGD3, AT5G35926, AT5G40470, Kin3, AIG1, AT3G23645, AT2G07806, AT5G56670, AT1G05520, AT1G66070, AT3G30721, GLIP3, EMB2756, AT3G55140, AT1G11710, BIM3,
AT3G44035, SNRK2.7, AT5G39000, AT5G20780, MYB99, QKY, AT2G16905, XIC, MOL1, AT1G22490, AT5G50070, AT2G39300, AT5G35660, AT1G43777, AT5G22791, AT1G51160, AT3G59740, AT1G07728, CYP71A12, AT3G10060, DEG14, EXPA15, RBL10, AT3G27410, AT4G35725,
AT3G09980, GPX2, DME, AT2G46690, GORK, GTE2, AT3G50835, AT1G73550, AT3G46300, AT3G05220, TIR1, AT4G25290, AT1G44020, CYP77A6, PS2, AT3G57970, SQE3, AT5G61820, COPT2, AT3G26140, HCF107, AT1G34250, AT4G06571, AT4G11450, MIPS3,
HSF1, NAC045, AT2G21980, AT5G46260, AT3G62650, RHD1, EDL3, AT4G28200, AT3G23900, COP13, AT1G20590, AT5G21222, LBA1, SAUR75, CHR40, AT1G31983, AT5G63930, GAUT14, AT2G17500, AIRP1, AT2G37220, LST8-2, PSRP6, MYC2, FLS2,
BLH2, AT5G19680, AT2G13700, AT1G05061, AT4G01330, AT2G14835, AT2G30460, IGMT1, UAP56a, AT5G45275, AT5G37620, AT4G16500, AT2G27680, LBD15, VHA-A3, NOI, AT2G20495, AT1G69860, AT1G05670, AT2G10950, SPDS2, AT5G37970, AT4G35240, AT3G52790, PTM,
AT3G30520, XID, AT5G33330, AT5G11910, CBF1, VPS15, AT3G27415, SP1L5, La1, AT5G25840, AT4G31130, AT3G52480, FLA15, AT3G32112, AT1G22550, CYTOSLEEPER, AT5G10040, DR4, AT2G03980, AT4G24973, AT4G23380, AT5G08270, GPAT2, ABCB6, AT5G53592,
AT3G22560, CMPG1, AT5G33365, BRG1, AT5G62623, AT1G76878, AT1G49170, GrxC5, AT2G20080, AT4G21240, SKdZeta, AT3G62160, RLP46, AT5G10120, AT1G65210, AT1G36225, AT5G41670, AT2G10265, AT1G66910, AT5G28662, scpl40, AT1G12070, AT5G22720, AT4G03490, AT3G26380,
AT3G20180, AT1G55915, AT3G05425, TPR14, AT3G45310, AT1G68080, AT5G11570, TCP9, AT5G65040, AT1G56230, AT5G35340, NdhU, AT1G51860, ATH1, HA4, bbx23, AT5G58100, AT4G05030, RDR6, AT4G24710, AT4G29905, AT4G08033, AT4G03825, AGD9, MYB12,
AGO10, AT3G28420, BGLU7, AT4G28811, MEE62, AT3G44940, AT2G44380, AT5G66120, AT4G25845, EXO70A3, AT5G10020, AT5G54450, AT5G48790, AT3G02740, AT5G53800, AT5G61470, AT2G16005, CA1, AT2G22530, AT4G29930, AT5G03050, AT1G03920, AT4G20000, WRKY62, ALDH10A8,
AT4G31860, PCME, AT2G07704, CYP96A7, emb1345, AT5G38275, CYP78A7, LpxD2, AT2G32850, AT5G51110, AT4G29600, AT5G41640, SUVR2, AT2G19390, AT1G62870, AT1G49570, AT1G29080, SESA5, AT2G23690, PRK4, STP1, AT1G23100, AGO7, AT1G47495, ATG8F,
AT5G48130, AT1G75295, TCP5, SOT17, GUN5, AT3G62620, HTH, AT3G50380, AT1G35645, AT3G14431, AT5G17190, AT4G20190, RBL, AT5G38310, AT3G42886, AT1G76911, AT2G04400, GRL, AT5G37690, BRX, STP9, AT3G61545, AT2G06840, PLP3b, scpl22,
MCT2, RR21, CASP3, ABCC6, NOXY38, CEP3, SFR6, AT1G78265, AT3G24700, CYCB1;4, TIL1, PRR5, AT2G47890, AT5G44660, SYTB, AT1G12510, MT2A, PCNA2, ARO1, AT5G58120, AT1G19740, AT2G26340, CYCA3;3, ABCC11, NRT2.2,
AT2G35030, AIR9, AT2G20710, AT5G22850, AT1G67700, ECB2, AT2G12400, GS2, AT5G05670, AT3G52710, CRR21, CSLC12, AT2G13542, AT1G19420, A/N-InvD, CSLB03, AT5G20225, CRR4, AT4G32140, AT3G14520, AT5G34836, AT3G54940, CYP84A4, AT4G18395, AT5G39840,
AT3G62930, SNAP30, AT5G49580, AT3G03140, FBA8, AT1G80450, AT2G46560, AT1G75230, EMB3010, AT1G56490, SDH1-1, CYP710A3, CM1, AT4G00872, NFXL1, VDAC4, BAM1, AT1G55630, AT3G56340, AT5G22450, AT4G12190, AT1G40310, AT4G02250, PUP4, AT5G20450,
AT1G42320, AT1G33600, AT5G58830, AT3G19850, HCF153, AT3G61389, AT1G17430, AT5G16280, AT2G42930, AT4G17690, MTO1, AT2G14870, AT3G20975, AT5G27710, AT4G05523, AT5G39570, AT4G04550, AT3G43450, AT1G77020, RFNR1, VLN5, AT4G33660, AT2G25330, AT1G69190, ftsh4,
AT1G32420, AT3G63540, CAO, RLK4, FSD1, AT1G54610, AT1G36240, AT1G71980, GPDHC1, AT3G59110, AT3G49930, AT5G20181, AT5G20760, PUT5, CSDP1, FTSH1, ABCF3, AT2G18580, IRX1, ftsh7, AT1G56020, AT5G22490, AT3G50640, AT1G66660, AT3G18020,
AT2G43235, AT1G01471, CHX6A, AT1G64130, AT1G48550, AT5G38035, AT1G27595, LDL3, MAPKKK6, AT1G15610, AT2G39750, AT3G61170, MIR157c, AT5G18650, AT1G77030, AT2G37150, SNRK2.2, AT3G16200, MYB122, CHAT, AT4G17020, NAC073, emb1997, AT2G31670, AT1G64107,
AT2G12290, AT5G10630, AT4G38930, VCR, AT4G17713, AT5G44600, AT2G12470, AT2G06080, AT2G44210, AOX1B, AT5G02850, ARA1, MYA2, AT5G64550, AT5G48385, AT5G25600, AT2G15240, AT1G50650, AT1G29190, AT1G03340, AT4G13505, AT3G10190, PLL5, KCS9, AT5G42560,
AT2G31460, AT2G25790, TAF2, AT4G38120, AT1G24265, AT4G14460, AT5G58280, AT1G26170, AT5G50940, AT4G09760, AT3G46086, WAVE5, AT1G01880, TPS02, AT3G12955, ALDH5F1, AT1G65920, AT3G26990, AT4G22860, AT3G63320, AT5G64541, TDX, AT3G16040, MAP70-2, AT3G19274,
CWINV5, EMB2743, EMB2423, AT3G12915, AT3G25210, RHS16, AT5G10980, AT3G11000, AT5G54480, IMS1, AT5G66000, BGLU11, AT2G11240, AT4G08850, AT1G62333, AT3G44784, AT3G55070, AT1G61688, SPL4, AT4G21437, AT4G33170, AT5G10800, AT2G20920, AT2G37880, AT3G25990,
AT5G55840, AT1G54840, AT1G33290, AT3G48440, AT1G68280, AT1G63170, AT1G50690, AT2G46915, RING1, AT1G33820, AT5G16650, AT2G03020, AT2G34835, chr31, CJD1, AT3G24860, AT4G16850, AT3G59440, AT5G15690, AT2G17340, DFR, AT3G42478, AT3G42646, AT4G20250, GH9C1,
MIR827, AT2G24510, AT2G33280, AT2G30670, AT5G12920, AT5G46170, AT5G65560, AT3G48550, AT5G07890, CRK42, AT2G44995, AT5G41620, AT5G08560, DIN10, ATSAC1B, AT4G36750, AT1G23720, AT3G32964, EXT-like, AT1G70970, AT1G61510, MES14, AT5G36960, AT4G08540, AT1G76210,
FC1, AT2G46308, AT1G71530, AT5G05840, EDA11, BCAT-1, AT5G35205, CIPK13, UBQ7, AT1G72430, UMAMIT47, AT3G45252, HOS3-1, NCED9, AT2G34655, AT2G10250, AT3G19360, AT3G56750, EXGT-A3, AT1G65080, p24beta2, AT1G71730, GulLO3, AT4G11405, AT5G60580,
EDR1, ERF12, AT2G42860, AT-P4H-1, AT5G64735, UMAMIT23, AT2G27228, AT1G30870, GRF2, BCE2, AT5G41580, ATGLR1.2, AT5G43030, DELTA-OAT, AT4G35263, AT4G25433, GRP9, AT5G53880, AT1G07860, AT1G19560, AT5G37732, AT2G42990, IDH-IV, AT1G47880, AGL81,
AT3G62060, AT1G46840, BHLH100, AT1G35840, AT3G57780, MAP70-4, FUS3, MIR838, OFP1, AT3G22080, SCRL12, AT1G60010, AT2G29310, AT1G48080, MYB58, AT5G36228, AT1G09170, AT3G24080, AT3G60320, AT1G51330, AT3G42353, AT3G19890, TCP14, PLDALPHA1, GSTU9
